Curated Gene Ontology annotations of one organism
Evidence codes: IDA direct assay

adhesion of symbiont to host cell (biological process, GO:0044650)
- eno (Enolase): involved in, IDA in interaction with taxon 10090 PMID:19848587

cell surface (cellular component, GO:0009986)
- eno: located in, IDA PMID:19848587

peptidoglycan-based cell wall (cellular component, GO:0009274)
- eno: located in, IDA PMID:19848587

phosphopyruvate hydratase complex (cellular component, GO:0000015)
- eno: part of, IDA PMID:19848587

Organism: Streptococcus suis BM407
